Gene list: 143B
Species: Homo sapiens
Database: Harmonizome dataset DepMap CRISPR Gene Dependency
Description: Osteosarcoma cell line (Cancer Dependency Map)
Link: https://depmap.org/portal/cell_line/ACH-001001
Set type: cell line
Association: gene-cell line associations by sensitivity of cell line to gene knockdown
Measurement: relative cell proliferation

Genes (257):
FOXR1, NUP210L, PAFAH1B2, DUSP5, SCN3B, HAT1, ERV3-1, BCAT1, SURF1, EDRF1, GSTM1, ZNF727, UBASH3B, COQ9, ADSS1, ZNF736, YBEY, BSX, GTPBP3, TMEM126B, PCNX1, CFAP141, NRSN1, NUBPL, GSTM2,
NDUFAF5, PSMC3IP, COX14, MTO1, CDC50A, EIF2AK4, ZNF679, CD53, PLA2G4F, GTPBP10, APOC3, ECSIT, NSUN3, FIZ1, GLUL, MPP2, AMACR, MRPL52, CHP1, COQ7, GSTM5, NDUFAF6, HCCS, FOXRED1, OR10K2,
MAP3K12, IVL, ATP8B2, LRRC42, GON4L, REV1, DGLUCY, GNS, ELN, LIPT1, DUOXA1, LDHB, UGT1A3, MRPS33, PET100, RAB18, ASNS, PCDHA9, TFB1M, NBEAL1, UROS, NME6, SV2A, TIAL1, VKORC1L1,
CFAP410, MTIF3, HMBS, GTPBP8, C11orf16, MALSU1, MTF1, UBE2T, MTFMT, UQCC2, SNX20, LIG3, ACAD9, RGS6, SFXN2, C1QTNF2, PET117, OXSM, PRDX1, GFM2, TRIT1, NDUFAF7, GLRX, NDUFA3, LIN37,
MRPL22, MSS51, NARS2, FASTKD5, UBE2L6, RTN4IP1, VLDLR, CCDC106, NDUFB2, COX19, C1QTNF6, NDUFA9, ZNF557, MTG1, SLC25A19, VIT, FUNDC1, TMEM100, ATPAF2, MRRF, SMPD3, PLEKHN1, RAD50, NDUFA10, IBA57,
FASTKD4, NFU1, TRMU, NBR1, NDUFS7, OAZ2, ST7L, SGCE, TXNDC17, CARS2, MYBPHL, RBBP7, TACO1, CCDC69, RNASEH2A, MRM3, SERPINA12, HMGXB4, OR13C5, ECHDC1, MAPK7, NCF4, DDX19A, EXOC4, CLEC18A,
HIGD2A, GATB, SH3BP1, TTYH3, NDUFA1, COA6, BTN2A2, ZNF273, DDX28, UQCC1, OR4K5, CNDP2, NDUFA5, POLG2, CDCA3, GOT2, MRPL51, LRRC15, MRPS17, PIN4, CMC1, PRR7, PITRM1, DARS2, CTTNBP2NL,
MCRIP2, CYB561D1, TP53I3, EIF5B, NDUFAF4, ZNRD2, DSPP, EVA1A, CRTAC1, COX16, COA3, TRUB2, COX18, CCL16, ZNF674, SGPP1, RNF11, MDH2, FANCI, PYY, NR1D1, DRC7, DNAJC24, CFAP276, LCE1B,
POLG, TMEM25, MND1, LPA, ZNF648, NGEF, ASCC2, MIPEP, NGRN, SLC25A25, PEBP1, PRSS50, NDUFB11, NDUFV2, MRPS15, TRIP6, TPM3, RTN1, MTERF3, TPPP, MTRFR, ITPRIPL2, GCSH, NRBF2, NDUFAF3,
NID2, EMC2, ORM2, ALOX5AP, FBXW9, OR13F1, MRM2, NOA1, DTX3, JTB, DLD, SLC6A1, ZCCHC17, EIF2AK2, OR4K2, LILRA5, HARS2, SLC25A26, SCAMP5, STX17, SSBP1, DMAC2, STON2, PCDHGA7, PGLYRP3,
RPUSD3, NBPF3, ELAC1, TNFAIP2, PDE12, PDSS2, MRPL54
